Organism: Xenopus laevis
Source: Alliance of Genome Resources disease annotations
Evidence codes: IEA electronic annotation

Associated genes (2):
- proc.L (protein C, inactivator of coagulation factors Va and VIIIa L homeolog): implicated via orthology, IEA based on PROC (Hsa)
- proc.S (protein C, inactivator of coagulation factors Va and VIIIa S homeolog): implicated via orthology, IEA based on PROC (Hsa)

Disease: placental abruption
A placenta disease that is characterized by separation of the placental lining from the uterus of the mother.
Identifier: DOID:9667
Synonyms: abruptio placenta; abruptio placentae; placental abruptions
Parent terms: is a placenta disease; is a Obstetric Labor Complications
